# positive regulation of skeletal muscle tissue development (GO:0048643)

Organism: Homo sapiens
Source: miEAA, GO Annotations indirect mature

microRNAs (31):
hsa-let-7b-5p, hsa-let-7c-5p, hsa-miR-124-3p, hsa-miR-1343-5p, hsa-miR-135b-5p, hsa-miR-182-5p, hsa-miR-21-5p, hsa-miR-214-3p, hsa-miR-223-3p, hsa-miR-23a-3p, hsa-miR-26b-5p, hsa-miR-3127-3p, hsa-miR-320a-3p, hsa-miR-4640-3p, hsa-miR-4668-5p, hsa-miR-484, hsa-miR-485-5p, hsa-miR-499a-3p, hsa-miR-506-3p, hsa-miR-548ae-3p, hsa-miR-548ah-3p, hsa-miR-548aj-3p, hsa-miR-548am-3p, hsa-miR-548aq-3p, hsa-miR-548j-3p,
hsa-miR-548x-3p, hsa-miR-6756-3p, hsa-miR-6809-5p, hsa-miR-7844-5p, hsa-miR-92a-3p, hsa-miR-939-5p
